GO term: double-strand break repair via synthesis-dependent strand annealing
Species: Danio rerio
Database: Gene Ontology annotations
Description: SDSA is a major mechanism of double-strand break repair in mitosis which allows for the error-free repair of a double-strand break without the exchange of adjacent sequences. The broken DNA searches for and base pairs with a homologous region in an intact chromosome. DNA synthesis initiates from the 3' end of the invading DNA strand, using the intact chromosome as the template. Newly synthesized DNA is then displaced from the template and anneal with its complement on the other side of the double-strand break.
Identifier: GO:0045003
Parent terms: is a double-strand break repair via homologous recombination
Child terms with annotated genes: DNA recombinase assembly (1)
Aspect: biological process
Evidence codes: IBA biological aspect of ancestor

Genes annotated directly (2):
- rad54l (RAD54 like): involved in, IBA
- helq (helicase, POLQ like): involved in, IBA

Further genes annotated to more specific terms (1):
rad52
